Gene list: GOBP_WNT_PROTEIN_SECRETION
Species: Mus musculus
Database: MSigDB 2026.2.Mm, GO biological process
Description: Wnt protein secretion
Exact source: GO:0061355

Members (7):
Oprm1, Porcn, Ptpn23, Tmem132a, Tmem181a, Vps35, Wls
